Organism: Homo sapiens
Source: miEAA, miRTarBase mature

microRNAs (1):
hsa-miR-128-3p

microRNA set: TUBBP1
